# AACUCAC

Organism: Homo sapiens
Source: miEAA, miRBase Seed family mature

microRNAs (1):
hsa-miR-6750-3p
